Gene list: Adenomatous Polyp Of Colon
Species: Homo sapiens
Database: Harmonizome dataset DisGeNET Gene-Disease Associations
Link: https://www.disgenet.org/browser/0/1/0/C0850572
Set type: disease
Association: gene-disease associations curated from genetic association studies
Measurement: genetic association by data aggregation from genome-wide association and other genetic association studies

Genes (7):
- ALOX5 (arachidonate 5-lipoxygenase)
- ODC1 (ornithine decarboxylase 1)
- PLA2G5 (phospholipase A2 group V)
- HDAC3 (histone deacetylase 3)
- TAS2R38 (taste 2 receptor member 38)
- PLA2G2A (phospholipase A2 group IIA)
- APC (APC regulator of Wnt signaling pathway)
